GO term: RNA nuclease activity
Species: Macaca mulatta
Database: Gene Ontology annotations
Description: Catalysis of the cleavage of phosphodiester bonds in chains of RNA.
Identifier: GO:0004540
Synonyms: ribonuclease activity
Parent terms: is a nuclease activity; is a catalytic activity, acting on RNA
Child terms with annotated genes: RNA endonuclease activity (81); RNA exonuclease activity (37); tRNA-specific ribonuclease activity (13); double-stranded RNA-specific ribonuclease activity (3)
Aspect: molecular function
Evidence codes: IBA biological aspect of ancestor; IEA electronic annotation; ISS sequence or structural similarity

Genes annotated directly (2):
- ANG (angiogenin): enables, IEA; IBA; ISS
- RNASE1 (ribonuclease A family member 1, pancreatic): enables, IEA; IBA

Genes annotated directly: enables, IEA (11):
DIS3 DIS3L DIS3L2 ERN1 ERN2 HELZ2 MARF1 RNASE3 SAMHD1 SLFN12 ZC3H12A

Genes annotated directly: enables, IBA; IEA (6):
A0A5F7ZAL9, N4BP1, RNASE4, RNASE6, RNASE7, RNASEL

Shown not to apply (6):
- LOC100425237 (eosinophil cationic protein): enables, IBA
- LOC114679273: enables, IBA
- LOC703578: enables, IBA
- RNASE10 (ribonuclease A family member 10 (inactive)): enables, IBA
- RNASE3 : enables, IBA
- RNASE9 (ribonuclease A family member 9 (inactive)): enables, IBA

Further genes annotated to more specific terms (108):
- CNOT8 (CCR4-NOT transcription complex subunit 8)
- PIWIL1 (piwi like RNA-mediated gene silencing 1)
- SND1 (staphylococcal nuclease and tudor domain containing 1)
- SUPV3L1 (Suv3 like RNA helicase)
- PDE12 (phosphodiesterase 12)
- A0A5F7ZA72
- ZC3H12D (zinc finger CCCH-type containing 12D)
- EXOSC10 (exosome component 10)
- RPP30 (ribonuclease P/MRP subunit p30)
- EXD2 (exonuclease 3'-5' domain containing 2)
- TSEN34 (tRNA splicing endonuclease subunit 34)
- A0A5F7ZIA3
- RNASEH2A (ribonuclease H2 subunit A)
- A0A5F8AGV2
- INTS11 (integrator complex subunit 11)
- XRN1 (5'-3' exoribonuclease 1)
- RNASET2 (ribonuclease T2)
- CNOT2 (CCR4-NOT transcription complex subunit 2)
- RNASEH1 (ribonuclease H1)
- ENDOU (endonuclease, poly(U) specific)
- POP1 (POP1 homolog, ribonuclease P/MRP subunit)
- CNOT7 (CCR4-NOT transcription complex subunit 7)
- PIWIL4 (piwi like RNA-mediated gene silencing 4)
- NOCT (nocturnin)
- NYNRIN (NYN domain and retroviral integrase containing)
- A0A5F7ZPG5
- A0A5F8AFW1
- SLFN14 (schlafen family member 14)
- MBLAC1 (metallo-beta-lactamase domain containing 1)
- PLD3 (phospholipase D family member 3)
- ERI3 (ERI1 exoribonuclease family member 3)
- REXO2 (RNA exonuclease 2)
- AGO4 (argonaute RISC component 4)
- PAN2 (poly(A) specific ribonuclease subunit PAN2)
- A0A5F7ZV64
- FASTKD5 (FAST kinase domains 5)
- DBR1 (debranching RNA lariats 1)
- MRPL44 (mitochondrial ribosomal protein L44)
- DICER1 (dicer 1, ribonuclease III)
- A0A5F8A0F8
- PLD4 (phospholipase D family member 4)
- A0A5F7ZBV9
- ELAC1 (elaC ribonuclease Z 1)
- SMG6 (SMG6 nonsense mediated mRNA decay factor)
- KHNYN (KH and NYN domain containing)
- PIWIL3 (piwi like RNA-mediated gene silencing 3)
- A0A5F7ZX02
- POLRMT (RNA polymerase mitochondrial)
- A0A5F7ZY91
- ISG20L2 (interferon stimulated exonuclease gene 20 like 2)
- A0A5F8A5A2
- ANKZF1 (ankyrin repeat and zinc finger peptidyl tRNA hydrolase 1)
- TOE1 (target of EGR1, exonuclease)
- RCL1 (RNA terminal phosphate cyclase like 1)
- A0A5F7ZDG8
- ERI1 (exoribonuclease 1)
- A0A5F8A7E5
- DROSHA (drosha ribonuclease III)
- PIWIL2 (piwi like RNA-mediated gene silencing 2)
- PNPT1 (polyribonucleotide nucleotidyltransferase 1)
- A0A5F7Z8Z3
- CPSF3 (cleavage and polyadenylation specific factor 3)
- PARN (poly(A)-specific ribonuclease)
- CNOT6L (CCR4-NOT transcription complex subunit 6 like)
- TSEN2 (tRNA splicing endonuclease subunit 2)
- ELAC2 (elaC ribonuclease Z 2)
- A0A5F8AR17
- PLD6 (phospholipase D family member 6)
- TSNAX (translin associated factor X)
- A0A5F8AGL5
- ZC3H12C (zinc finger CCCH-type containing 12C)
- NUDT16 (nudix hydrolase 16)
- EXOG (exo/endonuclease G)
- A0A5F7ZWL7
- ERI2 (ERI1 exoribonuclease family member 2)
- FEN1 (flap structure-specific endonuclease 1)
- A0A5F7ZKA1
- USB1 (U6 snRNA biogenesis phosphodiesterase 1)
- A0A5F8ALL2
- PRORP (protein only RNase P catalytic subunit)
- A0A5F8ACK1
- A0A5F8A103
- LAS1L (LAS1 like ribosome biogenesis factor)
- POP7 (POP7 homolog, ribonuclease P/MRP subunit)
- SLFN11 (schlafen family member 11)
- LACTB2 (lactamase beta 2)
- NUDT12 (nudix hydrolase 12)
- A0A5F8ALF4
- ZC3H12B (zinc finger CCCH-type containing 12B)
- A0A5F7ZZ33
- ISG20 (interferon stimulated exonuclease gene 20)
- SWT1 (SWT1 RNA endoribonuclease homolog)
- PNLDC1 (PARN like ribonuclease domain containing exonuclease 1)
- A0A5F7ZZ89
- RPP40 (ribonuclease P/MRP subunit p40)
- RPP38 (ribonuclease P/MRP subunit p38)
- AGO2 (argonaute RISC catalytic component 2)
- CNOT1 (CCR4-NOT transcription complex subunit 1)
- XRN2 (5'-3' exoribonuclease 2)
- A0A5F8ARJ5
- A0A5F7Z7S6
- MYG1 (MYG1 exonuclease)
- CNOT6 (CCR4-NOT transcription complex subunit 6)
- POP5 (POP5 ribonuclease P/MRP subunit)
- DCP2 (decapping mRNA 2)
- NOB1 (NIN1 (RPN12) binding protein 1 homolog)
- AGO3 (argonaute RISC catalytic component 3)
- PAN3 (poly(A) specific ribonuclease subunit PAN3)
